# ligase activity

Organism: Drosophila melanogaster
Source: Gene Ontology annotations
Aspect: molecular function
Evidence codes: IEA electronic annotation

Catalysis of the joining of two molecules, or two groups within a single molecule, using the energy from the hydrolysis of ATP, a similar triphosphate, or a pH gradient.

Genes annotated directly: enables, IEA (40):
UbcE2M CG2574 TTLL4A Ubc7 Gss1 TTLL5 eff CG3473 CG40045 ACC Ubc87F CG10254 TTLL1A Mccc2 CG2924 CG7220 CG17030 CG5823 TTLL15 Ubc4 CG7656 CG8188 lwr TTLL6A TTLL6B
Gss2 Bruce TTLL1B GatB Ubc6 AspRS-m UbcE2H CG5440 ben CG14739 CG6432 CG10862 TTLL4B TTLL12 Ubc2

Further genes annotated to more specific terms (133):
- Aasdh (Aminoadipate-semialdehyde dehydrogenase)
- AcCoAS (Acetyl Coenzyme A synthase)
- Acsf2 (Acyl-CoA synthetase family member 2)
- Acsf3 (Acyl-CoA synthetase family member 3)
- Acsl (Acyl-CoA synthetase long-chain)
- Acsx1L (Acyl-CoA synthetase X1 L)
- Acsx1R (Acyl-CoA synthetase X1 R)
- Acsx2 (Acyl-CoA synthetase X2)
- Acsx3 (Acyl-CoA synthetase X3)
- Acsx4 (Acyl-CoA synthetase X4)
- Adss (Adenylosuccinate synthetase)
- AlaRS (Alanyl-tRNA synthetase)
- AlaRS-m (Alanyl-tRNA synthetase, mitochondrial)
- alpha-PheRS (Phenylalanyl-tRNA synthetase, alpha-subunit)
- Aos1 (Activator of SUMO 1)
- APP-BP1 (beta-Amyloid precursor protein binding protein 1)
- ArgRS (Arginyl-tRNA synthetase)
- ArgRS-m (Arginyl-tRNA synthetase, mitochondrial)
- AsnRS (Asparaginyl-tRNA synthetase)
- AsnRS-m (Asparaginyl-tRNA synthetase, mitochondrial)
- AsnS (Asparagine synthetase)
- AspRS (Aspartyl-tRNA synthetase)
- Ass (Argininosuccinate synthase)
- Atg7 (Autophagy-related 7)
- ATPsynB (ATP synthase, subunit B)
- ATPsynbeta (ATP synthase, beta subunit)
- ATPsynbetaL (ATP synthase, beta subunit-like)
- ATPsynC (ATP synthase, subunit C)
- ATPsynCF6 (ATP synthase, coupling factor 6)
- ATPsynCF6L (ATP synthase, coupling factor 6-like)
- ATPsynD (ATP synthase, subunit D)
- ATPsyndelta (ATP synthase, delta subunit)
- ATPsynE (ATP synthase, subunit E)
- ATPsynepsilonL (ATP synthase, epsilon subunit-like)
- ATPsynF (ATP synthase, subunit F)
- ATPsynG (ATP synthase, subunit G)
- ATPsyngamma (ATP synthase, gamma subunit)
- ATPsynGL (ATP synthase, subunit G-like)
- ATPsynO (ATP synthase, oligomycin sensitivity conferring protein)
- beta-PheRS (Phenylalanyl-tRNA synthetase, beta-subunit)
- bgm (bubblegum)
- blw (bellwether)
- bur (burgundy)
- CG10494 (uncharacterized protein)
- CG10802 (uncharacterized protein)
- CG15458 (uncharacterized protein)
- CG15459 (uncharacterized protein)
- CG1578 (uncharacterized protein)
- CG17300 (uncharacterized protein)
- CG17999 (uncharacterized protein)
- CG18586 (uncharacterized protein)
- CG3961 (uncharacterized protein)
- CG4563 (uncharacterized protein)
- CG4830 (uncharacterized protein)
- CG5568 (uncharacterized protein)
- CG6178 (uncharacterized protein)
- CG8097 (uncharacterized protein)
- CG8834 (uncharacterized protein)
- CG9993 (uncharacterized protein)
- Ctps (CTP synthase)
- CysRS (Cysteinyl-tRNA synthetase)
- CysRS-m (Cysteinyl-tRNA synthetase, mitochondrial)
- DIP2 (DISCO Interacting Protein 2)
- DNAlig1 (DNA ligase 1)
- DNAlig3 (DNA ligase 3)
- DNAlig4 (DNA ligase 4)
- e (ebony)
- Fatp1 (Fatty acid transport protein 1)
- Fatp2 (Fatty acid transport protein 2)
- Fatp3 (Fatty acid transport protein 3)
- Fpgs1 (Folylpolyglutamate synthase 1)
- Fpgs2 (Folylpolyglutamate synthase 2)
- Gart (GART trifunctional enzyme)
- GatA (Glutamyl-tRNA amidotransferase, subunit A)
- Gclc (Glutamate-cysteine ligase catalytic subunit)
- GlnRS (Glutaminyl-tRNA synthetase)
- GluProRS (Glutamyl-prolyl-tRNA synthetase)
- GluRS-m (Glutamyl-tRNA synthetase, mitochondrial)
- GlyRS (Glycyl-tRNA synthetase)
- Gs1 (Glutamine synthetase 1)
- Gs2 (Glutamine synthetase 2)
- Hcs (Holocarboxylase synthetase)
- HisRS (Histidyl-tRNA synthetase)
- hll (heimdall)
- IleRS (Isoleucyl-tRNA synthetase)
- IleRS-m (Isoleucyl-tRNA synthetase, mitochondrial)
- knon (knotted onions)
- LeuRS (Leucyl-tRNA synthetase)
- LeuRS-m (Leucyl-tRNA synthetase, mitochondrial)
- LysRS (Lysyl-tRNA synthetase)
- Mccc1 (Methylcrotonoyl-CoA carboxylase 1)
- MetRS (Methionyl-tRNA synthetase)
- MetRS-m (Methionyl-tRNA synthetase, mitochondrial)
- mt:ATPase6 (mitochondrial ATPase subunit 6)
- mt:ATPase8 (mitochondrial ATPase subunit 8)
- Mthfs (Methenyltetrahydrofolate synthetase)
- Nadsyn (NAD synthetase)
- Naprt (Nicotinate phosphoribosyltransferase)
- Neb-cGP (Neb-cGP)
- Paics (PAICS bifunctional enzyme)
- PCB (Pyruvate carboxylase)
- pdgy (pudgy)
- Pfas (Phosphoribosylformylglycinamidine synthase)
- PheRS-m (Phenylalanyl-tRNA synthetase, mitochondrial)
- Ppcs (Phosphopantothenoylcysteine synthetase)
- ProRS-m (Prolyl-tRNA synthetase, mitochondrial)
- pug (pugilist)
- r (rudimentary)
- Rtca (RNA 3'-terminal phosphate cyclase)
- RtcB (RtcB RNA ligase)
- Scsalpha1 (Succinyl-coenzyme A synthetase alpha subunit 1)
- Scsalpha2 (Succinyl-coenzyme A synthetase alpha subunit 2)
- ScsbetaA (Succinyl-coenzyme A synthetase beta subunit, ADP-forming)
- ScsbetaG (Succinyl-coenzyme A synthetase beta subunit, GDP-forming)
- SerRS (Seryl-tRNA synthetase)
- SerRS-m (Seryl-tRNA synthetase, mitochondrial)
- Slimp (Seryl-tRNA synthetase-like insect mitochondrial protein)
- sun (stunted)
- Taf1 (TBP-associated factor 1)
- ThrRS (Threonyl-tRNA synthetase)
- TrpRS (Tryptophanyl-tRNA synthetase)
- TrpRS-m (Tryptophanyl-tRNA synthetase, mitochondrial)
- TTLL3A (Tubulin tyrosine ligase-like 3A)
- TTLL3B (Tubulin tyrosine ligase-like 3B)
- TyrRS (Tyrosyl-tRNA synthetase)
- TyrRS-m (Tyrosyl-tRNA synthetase, mitochondrial)
- Uba1 (Ubiquitin activating enzyme 1)
- Uba2 (Ubiquitin-like activating enzyme 2)
- Uba3 (Ubiquitin-like activating enzyme 3)
- Uba4 (Ubiquitin-like activating enzyme 4)
- Uba5 (Ubiquitin-like activating enzyme 5)
- ValRS (Valyl-tRNA synthetase)
- ValRS-m (Valyl-tRNA synthetase, mitochondrial)

Identifier: GO:0016874
Synonyms: synthetase activity
Parent terms: is a catalytic activity
Child terms with annotated genes: ligase activity, forming carbon-oxygen bonds (38); ligase activity, forming carbon-sulfur bonds (40); ligase activity, forming carbon-nitrogen bonds (41); ligase activity, forming carbon-carbon bonds (4); ligase activity, forming phosphoric ester bonds (5); proton-transporting ATP synthase activity, rotational mechanism (24)
